# positive regulation of G protein-coupled receptor internalization

Organism: Macaca mulatta
Source: Gene Ontology annotations
Aspect: biological process
Evidence codes: IEA electronic annotation

Any process that activates or increases the frequency, rate or extent of G protein-coupled receptor internalization.

Genes annotated directly (1):
- APLNR (apelin receptor): involved in, IEA

Identifier: GO:1904022
Synonyms: positive regulation of G-protein coupled receptor internalization; up regulation of G-protein coupled receptor internalization; up-regulation of G-protein coupled receptor internalization; upregulation of G-protein coupled receptor internalization
Parent terms: is a positive regulation of receptor internalization; is a regulation of G protein-coupled receptor internalization
Regulates: positively regulates G protein-coupled receptor internalization
